PMC5354678-oncotarget-08-10531-s008.xlsx-Chea Down PIK3Ca Altered T test-Unnamed 8
Homo sapiens, Enrichr library Rummagene signatures

Study: PMC5354678
Set type: gene sets mined from supplementary tables of open-access papers
Resource: https://rummagene.com/

Labelled down (46):
CENATAC, CERS2, CSRNP1, CYB5R4, DCP1A, DLGAP4, EBP, EXOSC10, FAM89B, FBXO30, FHOD1, FIG4, FLNA, FOXP4, HIP1, KCNA2, KRTCAP2, LASP1, LSM3, MACF1, MAP3K11, MARK2, MECP2, MLLT1, MTA2,
NECTIN3, NRM, OAZ1, PHACTR4, PLCG2, PLCXD1, PLPP5, PPIA, PXK, RHOA, RPS6KA3, SIGIRR, SKP2, SLAMF7, SLC26A6, SLC39A13, TCF3, TEAD1, TLN1, TLNRD1, TRAM2
